Organism: Caenorhabditis elegans
Source: WormEnrichr library PPI Hubs BioGRID 2018
Set type: interaction partners of the named gene

Genes (11):
mig-5, unc-97, nob-1, pxl-1, ebp-2, gei-4, ZK849.1, eya-1, alp-1, vab-3, pqn-54

Set: F57G12.2
